ZNF624 (zinc finger protein 624)
Homo sapiens, ChEA3 tissue library, fibroblast

Content: genes co-expressed with the factor in samples of this tissue

Co-expressed genes (300):
PLA2G4D, SRD5A3P1, AGPS-DT, TCF23, RP11-46D6.4, LAIR1, RP11-820I16.2, RP11-775B15.3, NOX5, RP11-182I10.1, AC093850.1, ADGRD2, TRIM73, ZNF382, EFCAB12, OR51E2, RP11-231P20.6, ZNF781, GPR137C, VENTX, SERPINE4P, MRPS17P1, ATP1A4, CYP20A1, ANKRD30B,
NCKAP1L, LILRB1, ZNF835, NPHP1, AC111200.2, ADGRF1, IREB2, RP11-1081L13.3, CCL28, SLC1A6, NLRP12, AZU1, MARCKSL1P2, SDS, ACOXL, MZB1, PRRG4, LGR6, VWA5B1, ZNF556, DNAJB14, ZNF90P3, ZNF557, PTPN7, LY9,
NUGGC, CTD-2278I10.6, SPATA6L, CATSPERG, AL354828.1, TUBD1, ANGPTL3, SLC24A4, C20orf144, DACT3, KY, AMT, CCDC24, SLC28A2, LASP1NB, ODAD1, WDR88, KCNJ5, DDX25, CYP4F8, CD6, ODAPH, TSPAN10, CTC-281F24.3, SLFN12L,
ALDH8A1, H4C1, ZNF623, GGT6, RP11-497H16.7, PATE1, ARGFXP1, SEC14L6, ATG16L2, GTF2IRD2, PCDHGB8P, IYD, GIPR, OR7D2, TOR1AIP2, C5AR2, PLIN5, ANGPT2, SEC22A, ARGFX, HAMP, TMEM130, FNBP1P1, RP13-198D9.4, U91328.2,
ST8SIA1, ZNF500, TXK, CCDC142, CTRC, AK9, GPR4, SPIB, SLC15A1, VPS50, TRPM1, E2F3P2, CD300LG, TLCD3B, KIAA0586, TRIM58, H2BC2P, H2BC3, TPT1P1, SMIM31, INTS10, SLC51A, SHF, NVL, ZGLP1,
TMEM266, MYLK3, SLC19A3, FCAR, ZNF674, CDC20B, TMEM120B, KIR2DL2, RP11-690C23.3, SULT1C2, ISCA1, DAND5, OTUD6A, ZNF625, ELAPOR1, ARID4A, IKZF3, SGSM1, BTF3P12, CTD-2369P2.10, SERPINA10, SPAG7, YWHAQP5, ZNF277, CLEC7A,
LDLRAD1, AC011515.2, ATP5PD, ZNF154, INPP5B, SLC11A1, PKD1L2, MRLN, PCDHGA6, CACNG8, CD84, PLCD4, GAPDHP45, INMT, TTI2, PSPN, CCDC144BP, CYP1A2, H4C15, ZFR2, BIN2, PLA2G4B, C2orf81, RP11-566K19.12, BBIP1,
FLT3LG, NOS1, AC098614.2, AL365202.1, NUP42, TBC1D32, HLCS, SOX7, ZNF19, H4C13, COLEC11, ESR2, ZNF321P, RP11-1217F2.9, PDE6A, SIM2, RP11-551L14.4, ANKRD62, RP11-270M14.1, DNAL1, NEK4, CTCFL, CCDC162P, ZNF383, WDR97,
PPP3CA, RP11-328C8.2, CDY3P, ANKLE1, SULT2A1, H2AC12, SPATA31C1, KIF6, RTCA, BAG4, CTD-2651B20.5, RAB29, RP11-570L14.1, SPATA32, TVP23C, ABHD1, CCL22, GREB1, KIN, AC002314.4, MTPAP, CTC-359D24.3, RNF125, DCX, FNIP1,
RFTN2, HRH4, USE1, PRSS40A, SFTPB, APOF, NOTCH4, RP11-307A17.2, CCDC88B, CHAF1B, TAF8, G6PC1, GNAT3, ACSF2, RBMY2EP, RP11-1016B18.1, BAGE2, SNX29P2, CSNK1A1, PIGR, ANKRD44, ZNF442, ZNF3, ZIM3, TNFSF14,
RO60, N4BP2L2, MDM4, ZNF8, PCDHGA8, ADRB3, FAM227A, ERN2, SLC12A2, CEACAM22P, SENP7, CFP, LINC02210, SLIRP-OT1, TMEM105, ZNF843, DMBT1L1, CA5A, FFAR4, ZNF396, TSPY6P, RAB37, MKRN9P, MDS2, TAL1,
AP5S1, C6orf163, NUDT19, H4C2, RP1-274L7.4, UNC13C, RP5-1000K24.2, PRORY, ANKRD36B, CHRNB4, ANKS1B, ENPP6, ATF7IP2, VSTM1, CCDC200, RP1L1, TCF24, Z97634.3, DRC8, WDR31, C3orf70, LILRB5, AIG1, C2orf80, SRARP
